Curated Gene Ontology annotations of one organism
Evidence codes: EXP inferred from experiment

extracellular region (cellular component, GO:0005576)
- P0DMT3 (Phospholipase A2 homolog ECO_00035): located in, EXP PMID:23747272

Organism: Echis coloratus
